Relations of Homo sapiens PIGT in MSigDB transcription factor motif sets, through Pathway Commons

PIGT has its expression controlled by ELK1; POU2F1; TCF3.